Relations of Homo sapiens ATP5PB in MSigDB transcription factor motif sets, through Pathway Commons

ATP5PB has its expression controlled by ESRRA; MYC; YY1.